tRNA (L-threonylcarbamoyladenosine(37)-C2) methyltransferase activity
Rattus norvegicus, Gene Ontology annotations

Catalysis of the reaction: S-adenosyl-L-methionine + tRNA containing N6-threonylcarbamoyladenosine at position 37 = S-adenosyl-L-homocysteine + tRNA containing N6-methylthreonylcarbamoyladenosine at position 37.

Identifier: GO:0089715
Synonyms: tRNA (L-threonylcarbamoyladenosine(37)-C(2)) methyltransferase activity; tRNA (L-threonylcarbamoyladenosine37-C2-) methyltransferase activity; tRNA m6t6A37 methyltransferase activity
Parent terms: is a tRNA (adenine) methyltransferase activity
Aspect: molecular function
Evidence codes: IBA biological aspect of ancestor; IEA electronic annotation; ISO sequence orthology; ISS sequence or structural similarity

Genes annotated directly (1):
- Trmo (tRNA methyltransferase O): enables, ISS; IBA; IEA; ISO
